Set: Hypotension
Species: Homo sapiens
Database: Harmonizome dataset CTD Gene-Disease Associations
Description: Blood pressure that is abnormally low. (Experimental Factor Ontology, EFO_0005251)
Link: http://ctdbase.org/detail.go?type=disease&acc=MESH:D007022
Set type: disease
Association: gene-disease associations by manual literature curation
Measurement: association by literature curation

Genes (1514):
ADRA2A, CNR1, HTR1D, HTR1B, FGF1, MAOB, MAOA, IL1A, IL1B, SOD1, DRD2, DRD1, TAC1, ADORA1, TNF, EDN1, EDN3, EDN2, PLAU, PLAT, CTF1, NPPA, ACE, IFNG, ADRA1B,
AVP, GRIN2B, OXT, PNOC, NISCH, CRH, INS, REN, CAT, GRIA1, SCNN1G, PRL, PDYN, KNG1, NPPB, UCN, ALB, HRH1, POMC, VIP, AGT, IL6, IL2, LTF, ADORA2A,
BDKRB2, GCG, MAPK3, FOS, CASP3, MAPK1, BCL2, BAX, NOS2, CYP3A4, SLC22A2, VEGFA, ABCB1, TGFB1, CCL2, JUN, RELA, BDNF, CXCL8, HMOX1, KCNH2, AKT1, PTGS2, NFKBIA, ADRB2,
TH, EGR1, TP53, SOD2, ADRB1, MMP9, NFKB1, NPY, IL10, CYP1A2, CASP9, ICAM1, MAPK8, MPO, CYP2D6, NOS3, CALCA, PENK, FASLG, BCL2L1, FAS, PARP1, NR3C1, CREB1, IL4,
MMP2, VCAM1, CYP2C9, GSK3B, NGF, LEP, FGF2, DDIT3, GSTP1, PPARA, TIMP1, CASP8, NUPR1, APP, CDKN1A, NOS1, SLC22A3, LHB, MYC, COL1A1, CASP7, STAT3, CYP1A1, SLC22A1, CCND1,
ABCB11, IGF1, ABCC2, SERPINE1, MAPK14, EGFR, PRKCD, PPARG, GFAP, ABCC1, GAD1, EDNRB, FOSB, CTNNB1, FN1, CYP2E1, SPP1, CDKN1B, NR1I2, TLR4, ACHE, HSPA5, MAPK9, CYP3A5, HTR1A,
HIF1A, CXCL1, IL12B, GPX1, OPRM1, CCL5, TNFSF10, NFE2L2, GH1, ASNS, ABCG2, CYBB, CEBPB, JUNB, ATP2A2, NCF1, CYP2C19, GJA1, F3, PCNA, MMP1, AGTR1, HTR2C, CPT1A, BIRC5,
GNAS, TNFRSF1A, ABCC4, ODC1, DUSP1, MYH7, TIMP2, VIM, PTGS1, MT1A, RB1, PPP1R1B, MTOR, SLC2A4, G6PD, ADIPOQ, BNIP3, MMP13, MMP3, MAP2K1, PRKCE, CYP2C8, FASN, ADRA1A, TRPV1,
LPL, HTR2A, EPO, COL3A1, CYCS, RAC1, PPARGC1A, BAD, HTR3A, ALDH1A1, PRKCA, ABCC3, SLC2A3, GNAI2, TAGLN, UCP2, CLU, HSPB1, CCN2, CYBA, GADD45A, TGFB2, EDNRA, DEPP1, CXCL2,
APOE, STAR, EIF4EBP1, FSHB, CCL3, CASP12, GSTM1, CFLAR, CTSL, PLA2G4A, GABRA1, MCL1, CHRNA4, PRKCB, CFTR, NOX4, ADRB3, ACTA2, GSR, CES2, XDH, CDK4, TFRC, PDE4B, AGTR2,
GAST, IRS1, POR, CXCL10, COL1A2, XIAP, CD36, CDK2, GAPDH, CASP1, THBS1, NR0B2, PPP3CA, CAV1, BAK1, SLC22A7, UGT1A1, ADRA1D, DDIT4, FABP1, SLC2A1, MAP2K2, CYP1B1, SGK1, GCLC,
SLC6A3, SREBF1, IKBKB, INHBE, CREM, CAMK2A, CDK1, H2AX, FOXO1, ATF3, GRIA2, GAL, HMGCS1, BID, GPX3, STAT1, PTK2, ARC, BDKRB1, CCNB1, SPARC, S100A9, SLC22A5, BIRC2, FOSL2,
RYR2, KDR, HOMER1, OPRK1, COMT, FLT1, CSF2, TOP2A, IL5, CP, LCN2, CASP6, CHRNB2, F2, WIPI1, TRH, CYP2B6, CD44, RAMP2, CDKN2A, EIF2AK3, AKT2, OPRD1, RPS6KB1, BIRC3,
ATP1A1, SULT1A1, MDM2, COL4A1, RGS2, GSTM2, SLC6A4, NTRK2, SRC, RGS4, ALAD, ID2, ACACB, C3, ARRB2, MYL9, PRKAA1, GAP43, LSS, TJP1, HSPA8, SCD, GABRG2, CTSD, CCNE1,
PPARD, SNCA, FOSL1, UCP1, ADCY5, LDLR, EGF, MBP, IL12A, E2F1, ITGAM, IGFBP1, ANXA1, CASP4, LBP, GDNF, DBH, S100A8, GCLM, PPP1R15A, GATA4, SELL, TNFRSF11B, CHEK2, HSD11B2,
APAF1, SMAD3, BBC3, DRD3, ESR1, CEBPA, IGF1R, IGFBP5, CITED2, TGFA, NQO1, MAP3K5, NR3C2, SLC12A1, MSMO1, DUSP6, SIRT1, HPN, APOA1, PCK1, AIFM1, GRIN2A, CASP2, ADAMTS1, INSR,
KLK1, CALR, NR1I3, CTSB, CCND3, BTG2, MAPT, SP1, MGMT, LEPR, GABRA4, HMGCR, ATF4, GRIN1, CYP11B2, CRP, CD40LG, S100A4, GPT, PER1, LDHB, CD14, NR4A1, SLC1A2, FOXO3,
SLC22A4, RAF1, RELN, SST, GUSB, S100B, CYP11A1, LOX, GABRB3, PPP1R12A, VWF, HSP90AA1, TNFRSF10B, TRAF2, GHRL, CCND2, ERBB2, PRKCZ, NTS, CDH1, A2M, TRIB3, RRM2, FNDC4, HERPUD1,
SERPINA3, DCT, PDGFB, TGFBR2, NTF3, INHBA, MYH6, VCAN, CALB1, NOX1, TNFAIP3, CD40, HSF1, UGT1A6, ATM, SLC18A2, GABRB1, CACNA1C, SYP, SLC6A2, PKM, INSIG1, ANGPT1, ITGB1, NES,
SMAD2, ABCB4, ASAH1, RHOA, FDFT1, KLF4, HMGB2, HSPD1, SOCS3, IL2RA, PTEN, CYP2A6, ABCA1, NPR1, PDK4, PKLR, PRKACA, UCP3, PPP2CA, APOB, ERN1, G6PC1, CCNG1, TLR2, CXCR4,
UCHL1, CX3CL1, ALDH2, XBP1, PTGDS, ELK1, EFNA1, ADRA2B, GAD2, CCN1, HGF, GDPD3, IL13, GABRB2, CHRM1, HSPE1, TXNIP, CEBPD, PF4, TEX261, MAP2, HSD11B1, ACTB, NGFR, VLDLR,
NRG1, PRLR, CHRM3, FYN, GLUL, SCARB1, PLP1, GUCY1B1, AOC1, PRKAA2, IL1RN, PDIA6, CCK, ALOX5, STMN1, HMGCS2, CALM2, PLCG1, GDF15, TPM1, EPHX2, CKB, PTK2B, APEX1, FKBP1B,
SYN2, SQSTM1, CAPN1, SQLE, SRGN, G0S2, EGR2, CRYAB, AVPR1A, CALM1, KCNA5, CD151, KCND2, KCNN2, CXCL12, ATF2, ACACA, SLC30A1, GAMT, IL3, SCG2, KEAP1, COL18A1, BMP7, BCHE,
ITGA2, LIPE, SELP, NRP1, UBE2C, FCGR2B, MAP2K6, CDKN2C, EPOR, PVALB, PIGA, PIK3R1, UGT2B17, ANGPTL4, JAK1, CHEK1, PDGFRB, HBEGF, THY1, TYMS, ANGPT2, XRCC5, S100A11, ASS1, TNFSF11,
TF, TUBA4A, NFATC4, SERPINB2, HMGB1, PLCB1, CCNA2, MT2A, TFAP2A, ST13, FABP4, FKBP5, CCL4, CTH, OLR1, SOD3, SLC22A6, SELE, MKNK2, ERBB4, ADM, AQP4, ABL1, CDC25A, ACTG2,
LIF, JAK2, ANXA5, CKM, PLIN2, DFFA, PRNP, BCL2L11, NREP, SLC29A1, CHRM2, LAMB1, EEF1A1, TRIM2, KCNJ8, TYMP, B2M, ITPR1, GEM, SFTPB, POSTN, IER3, JUND, TANK, NCF2,
NAMPT, CHAT, CYP19A1, BMAL1, SCNN1A, KRT8, SRXN1, AHR, PNMT, GLRX, CCNB2, ALPP, DPP4, SFTPC, CTSS, UBC, KCNJ11, CD274, SERPINE2, TFPI, IFNGR1, PMAIP1, GABRA2, GFRA1, TUBB,
SDC4, EIF2A, GSTA2, ACO2, DLG4, GRIK2, IGFBP3, IL18, TPI1, FADD, ANXA4, ABCC6, SCNN1B, CNTF, TDO2, CSRP3, CNR2, TIMP3, DDC, ME1, NME1, TXNRD1, GRM1, ADCYAP1, VDR,
NFATC3, HPCA, TNC, EPHX1, UNG, HSPA1A, KCNMA1, PECAM1, KLF9, GHR, TGFB3, PLA2G2A, MMP7, ANXA2, CHRNA3, VASP, RAPGEF4, DIABLO, TAT, MME, REL, CACNA1I, GSTA3, GSTT1, ATF6,
ABCC5, HRAS, TSHB, ENPP2, SLC20A1, HSPA2, SLC3A2, ENO1, DCAF8, TMEM97, GADD45G, KLF6, HAVCR1, MKI67, POU5F1, CDC6, ALDOA, TXN, GSTT2, IRS2, SHH, GSTM3, ACTA1, OCLN, GRM5,
UBE2I, MAL, PHGDH, PER2, LGALS1, CDC42, PMP22, VDAC1, CDK5, PDK1, GNAI1, FBN1, RETN, EIF5, ACADM, EIF2S1, SCT, MAP1LC3B, STAT6, SLC8A1, IL23A, TEK, SYT7, GABRA6, PLD1,
LDHA, SPON1, SLC12A3, PHIP, NFKB2, HSPA1B, LITAF, CHAC1, HDC, AXL, NFAT5, AR, GSTA1, CCR5, CHRM4, SLC17A7, ITGB2, GCH1, F2R, MAP2K3, BGLAP, TNNI3, NUCLEOLIN, ADRA2C, LIN7C,
NDRG1, AQP1, SLC16A1, DHCR24, SLC11A2, RAMP1, GOT2, MAPK10, AK4, ERP29, PGD, SLC22A8, S100A10, TACR1, CXCL5, CCNG2, TSPO, AREG, RASGRF1, LTBR, CNN2, PPM1B, ATP7A, SREBF2, OAT,
MB, NPHS1, CAMK4, MAP3K1, SLC2A6, BMP4, ATF5, ARRB1, PLK2, PPP1CB, CD86, NFKBIB, RXRG, SPHK1, SLC17A6, CCAR1, CHUK, ADIPOR2, MDH1, CAPN2, VGF, EIF4B, PTGIS, MDK, NEFH,
PYGL, FGF21, AQP2, BECN1, CCR2, GSN, MAP1B, ACKR3, GSTA4, ABCG1, ABCC9, SELENOP, PDGFA, MIF, DKK1, BHMT, GRK2, OPRL1, SDC1, CPS1, LGALS3, DNAJB9, SESN2, ARPP19, E2F3,
NT5E, POLA1, SERPINH1, HADH, HPGD, DPYD, CYP4A11, RBL2, MCM4, GNAI3, HTR7, SLC40A1, ATRX, KPNA2, PRC1, PSAT1, PTP4A1, SMPD1, GRK5, NEDD4, BRCA1, CPE, MALAT1, RUNX2, ALDH3A1,
HSPA4, ADCY6, SERPINB1, CTSK, KCNJ6, ADA, PHLDA1, CDKN1C, MAPKAPK2, TNFSF9, CSNK2A1, GRIN2C, HSP90B1, DLAT, PTGES, CD74, IDI1, RHOB, TSC22D1, CYB5A, KCNA1, FBLIM1, HINT1, MMP14, FGFR1,
GPX2, MGLL, CPT2, SLC47A1, NUDT4, NAIP, NBN, KRT18, RELB, DES, GRIA3, UGT2B7, CES1, DCXR, LAMC1, PTPRD, HPSE, GMFB, TRPV2, AKR1B1, THRSP, HMOX2, PARK7, KCND3, EMP1,
RAD50, PCK2, SLC1A1, PHYH, ADORA3, NOCT, SLC2A2, RBL1, TIMM10B, FADS2, KRAS, TMCC3, ABAT, PSMB2, TMSB4X, TUBB6, TPD52, RCAN1, RGS8, GRIK5, MT1X, VEGFC, EIF4E, RRAS, PKP2,
PPM1A, ELOVL6, CEACAM1, CHRNA7, CBS, ALDOC, DYNLL1, CDH11, IFITM1, FMO2, DNMT1, ORM1, CREBBP, CHRM5, PDE10A, PBX2, FHL1, SYN1, KCNK1, ATP5F1D, GPNMB, GAS6, CGREF1, SLC28A1, DRD4,
PLSCR1, ANKRD1, ATP1A2, EZR, IL33R, EGR3, SDC2, RPS6, UGT1A9, ADCY7, BTG3, CRHR1, P4HA1, NR1D1, THBD, SOCS2, GATA3, IFRD1, UGT1A8, VCL, RBM17, SERTAD4, HSPA9, SIGMAR1, MYLK,
TGFBR1, CLDN1, SLC10A1, CCKBR, CAMK2D, MT1G, TOB1, FANCG, CLIC1, IREB2, CARTPT, TCF7L2, PPBP, ARF1, RGS16, GSTO1, IL6ST, AKR1C3, SLC22A16, GABBR1, NINJ1, IRAK1, SRM, ITGA5, TAP1,
MTHFD2, U2SURP, GGT1, HDAC5, ASL, EIF3A, ECH1, MARCKS, SLC18A1, MAS1, NFKBIZ, ATP5F1A, ALOX5AP, ZFP36, EEF2, GLS, CLIC4, TFDP1, CSF2RA, UROD, NDUFS8, ARHGAP5, BCKDHA, BAG3, CD38,
CYP17A1, MSH2, MT-CO1, COL6A2, DSP, PRKCG, HSPB6, CA2, DMD, DCN, HSD17B4, MCAM, PRKG1, FOXA2, TNFRSF12A, FMO1, EFHD2, TRHR, ULK2, FST, ACAT2, GCNT2, FSHR, MAP3K7, DBF4,
PLTP, DNAJA1, FABP5, ERRFI1, ALAS1, TK1, CCNE2, MBNL2, ACSL6, ARNT, ADAM17, SLC39A8, KCNJ3, ALOX15, C1QA, OMD, HES5, NRN1, TKT, NEFM, IFIT1, PLCD4, EFNB3, PTPN11, HTATIP2,
TFPI2, SLC6A6, NID1, STAT5B, INHA, HIGD1A, TRPV4, KCNJ2, IFNA1, PSEN1, SIRT3, PLK1, MFGE8, CGA, CHRNB4, NOL3, WEE1, LIPC, EMP3, GRB14, ARL6IP5, CDC25B, RBPMS, BMPR2, GCK,
RAMP3, EFNA5, GLP1R, DHFR, TFAM, PRDX1, PFKFB3, CAV3, GNAO1, SMOC2, ALAS2, S1PR1, IGFBP2, RGS3, SLC23A2, PRDX2, SLC25A10, ID1, PDPK1, RAN, MIR150, KLHL9, PKNOX2, FAM171A1, COL6A1,
SMAD4, PNPLA2, GRIN2D, SCAF11, EIF1AX, ACIN1, AP1S1, COX6A1, SLC6A12, ATP1A3, MAG, PDE4A, CD80, HSD3B2, HNF4A, XRCC1, IFNB1, HK2, SLCO2A1, TP53INP1, EIF4A2, BGN, RXRA, LYN, RPL6,
GPD2, SORD, EIF5A, ARHGDIA, RASD1, HES1, IGF2, DST, ANG, PDLIM7, KCTD12, CALB2, PTPN3, COX17, TPMT, CHGA, PRKCI, MMP10, KLHL24, TSC22D3, APOA4, KLHL7, TOMM70, CD2AP, IGFBP4,
HAL, ACOX1, MGST1, SLCO2B1, MIR210, CRYBA4, SLC4A4, RRM2B, CACNA1D, FUBP1, TYRP1, NSF, SFTPA1, CCL20, COL2A1, MGP, DNASE1, SEPTIN4, EGLN3, UPP1, AKR1A1, PAFAH1B1, CALD1, CSRP2, IFIT2,
NR1H3, BSCL2, TNFSF4, CLIP1, CKS2, ITGAV, CIRBP, LPIN1, FGA, PRDX6, OGT, SAT1, PRTN3, HCRT, FGF5, SLC16A2, CUL4A, MORF4L2, TSPAN4, EFHD1, PDCD5, TRIB2, LMO7, GLS2, AURKA,
MTUS1, GRN, RORA, CANX, MEF2C, SLC9A1, TAGLN3, KLHL23, G6PC3, ACOT1, GNRH1, CSF1, TMEM163, NPHS2, NDUFA13, KDM4B, ITGAL, BBOX1, CREG1, SLC13A2, GLRA1, NFE2L1, ALDH9A1, ORM2, LAMP2,
PSMA1, SNAP25, RBBP4, SLC31A1, BRAF, RPSA, FAAH, PGK1, PDCD4, FKBP1A, LMCD1, FOLR1, NRF1, IL7, CAMKK2, CDKN2D, SLC5A5, ITM2B, MFN2, PAIP1, TCF7, TNFSF13, TTR, OSBPL10, TRPC1,
ISG15, ATP5F1B, CXCL9, ATP1B1, FABP3, SMAD1, MT1E, SNAI2, PRKN, TNFRSF19, RIPK2, BMP1, TGFBR3, CD4, FCGR2A, SYK, GZMA, FGF7, LTA, NR4A2, USP9X, RGS9, KCNK2, REV3L, TRIM28,
BPTF, COL15A1, ELK3, PIM3, PSMA2, CYP27B1, HNF1A, TNFAIP6, PON1, H6PD, LRAT, SESN1, SULT1A3, MEF2A, KDELR3, ABCC8, PPP2CB, DUSP8, HSPG2, KLF1, ZC3H13, ANGPTL6, OSBPL8, CAMK2B, SMOX,
OSMR, PHB1, TGM2, NEDD9, PRKDC, ACTG1, SLC1A3, GRK6, NPAS2, HMGN1, TBX21, E2F5, SEC62, TAAR1, CTNNBIP1, TMEM125, PLEKHG1, SULT2A1, PRKAR2B, GSK3A, OGA, CRIP2, SCN5A, NDUFS1, GZMB,
MASP1, TNFRSF10A, CDKN3, CD69, PSMC5, S100P, ADD3, EPCAM, GPAM, IL1R1, UGT1A3, KCNA4, SH3GL3, IAPP, ANO3, SYT1, MIR34A, MPZ, SFTPD, PTPRN, ACE2, GPM6A, THRB, OTC, SLC39A14,
IL6R, ADH1A, MVP, ARHGDIB, SLC25A1, FBXO32, PDIA4, NEFL, SMAD7, SLC19A1, CYP24A1, RND1, NAP1L1, S100A6, PTMA, SHMT2, SLC39A10, TREX1, BCL10, CCNL1, HLA-F, MAP7, ENTPD1, STBD1, PPP1R2,
TENT5A, TRIM63, SLC17A8, STRIP2, ABTB3, MIB1, CD83, BNIP3L, TRPA1, COL11A1, RFC3, NCAM1, NR2F2, ITGAX, YWHAQ, CHRNA5, CHI3L1, MRAS, NIBAN1, MAP3K6, KCNQ1, AKR7A3, BHLHE40, STC2, AFP,
CD34, IFI6, SARS1, NAB1, STXBP1, MAPK7, TPP2, NR5A2, HSPA1L, ECE1, MYBL2, LTB, TUBA1A, TP53I3, BOK, GPAT3, GRIK1, COL12A1, PCBD1, KPNB1, ILK, PGRMC1, PLN, TNFRSF1B, ECHS1,
FGF9, BCAT1, RTN4, GUCY1A1, CBLN1, HS2ST1, CD55, GABRD, ACAN, GNB2, INA, PAX8, GOLGA4, GJA4
